HP_GENERALIZED_HYPERKERATOSIS
Homo sapiens, MSigDB 2026.2.Hs, Human Phenotype Ontology

Generalized hyperkeratosis

Exact source: HP:0005595

Members (7):
- FUCA1 (alpha-L-fucosidase 1)
- LMNA (lamin A/C)
- KRT10 (keratin 10)
- AKT1 (AKT serine/threonine kinase 1)
- ZMPSTE24 (zinc metallopeptidase STE24)
- GJB3 (gap junction protein beta 3)
- PTEN (phosphatase and tensin homolog)
